Organism: Homo sapiens
Source: ChEA3 tissue library, liver
Content: genes co-expressed with the factor in samples of this tissue

Co-expressed genes (300):
MN1, CMKLR2, ASAP2, KIAA1549, KLHL35, ZBTB4, ASAP1, RAP1GAP2, CHD3, XAGE2, BCOR, MYO10, RABGAP1, RIBC1, ANXA8L1, PLA2G4A, HNRNPA1P33, WASF2, ELF4, ITPR1, PTGES, MARVELD1, AHNAK2, MSLNL, SLC38A1,
CARMIL1, PTPN14, CHMP3, ZNF860, LLNLR-271C9.1, RARG, HUWE1, ADCY3, COL5A1, TRERF1, JPH2, LPL, TANC2, SPEG, B3GNT9, IQGAP1, ANXA8, KCTD1, NAP1L1, IFT140, DAB2, PIERCE2, SLCO3A1, DMWD, PORCN,
HMG20B, UBASH3B, CACNA2D3, CDK6, AHRR, FAM81A, BEGAIN, PYGO1, CMIP, YWHAQ, MYO1E, ORAI2, GPSM2, FZD1, PIEZO1, OSR1, SERTAD4, PLP2, SPIN1, ZC3HAV1L, UNC13D, KIAA0513, SRGAP2, NOG, MEIS3,
NIPAL3, IGF1R, PFKM, KRT34, RNF182, SLC44A2, CUEDC1, EFNA5, CDYL, ZNF827, STK32A, MAML2, BEND6, RNF24, CCN5, ESYT2, TNNT1, LDAF1, ANKIB1, PLCD3, LIMCH1, VEZF1, SLC9A1, NSG1, TMTC2,
LDLRAD3, GIPC3, HSF2BP, PABPC1, MARCHF10, FOXN1, RBMS2, MTPN, SSH1, PHF20, NYAP2, HOXC11, MITF, PLEKHA2, MECP2, FOXJ2, SPMAP2, EXOC4, GNL3L, CALHM3, VLDLR, WIPF2, HOXC4, TFAP2C, AHDC1,
RPGRIP1L, ULK2, CD55, CORO6, GTF2IRD1, ZBTB47, EXOC6B, TEX36, FBXO41, SYDE1, ERCC6, FUT8, PNMA1, ENDOD1, HRK, PDLIM7, SLC10A3, ROR2, CRTC3, PLXDC2, PXN, CTDSPL, PLAGL1, CERCAM, TCP11L1,
NPHP1, SUFU, CDK2AP1, EEF1A2, ITGB5, GLP2R, TMEM43, CBL, AC016717.1, CDKN2B, MTCL2, AC234582.1, BRD3, WNT10B, PROM2, NEK11, PROSER3, WNT5A, SEL1L2, SCD5, SH3GL2, ARMC9, VGLL4, TOM1L2, CDON,
FBN1, CRISPLD2, CDCA7L, SAMD11, MFAP5, RNF145, PRUNE2, SIM2, KIF26A, EMILIN2, RP11-339B21.8, NIBAN2, KCNJ18, SRGAP2C, CTC-295J13.3, GSDME, PHETA2, SLC25A12, FOXE1, PPP1R13L, GNA12, FBN2, IQCE, SEMA3C, FOLR1,
OBSCN-AS1, SRPK2, ATP2B4, CCDC80, DLX4, AFAP1L2, HOXC6, MTMR2, ZBED5, CHML, DSC3, OLR1, ANKLE2, RAC1, CYTH3, HMX3, IRX2, THRA, DTNB, KCTD10, TP53BP1, TRAFD1, NCOR2, SCRN1, EIF4G2,
KCNJ15, UBE3B, ZMIZ1, DROSHA, AP2M1, IGFL1P1, SFXN3, KIF3C, BZW2, KRT80, IMPDH1, SET, PRELID3A, FGD1, MAP7D1, C5orf46, OR2Z1, ADAMTS6, RAI1, TRRAP, FTSJ1, PRRT2, PHTF2, BACE2, ANKRD11,
WWC3, RUNX1, LYPD3, VPS37B, SLF1, GRHL2, HACD4, BFSP1, ADNP, GYS1, PIGS, EIF1P4, VCL, FBLN2, SLC27A6, BMP1, RAB31, PRDM4, SLC1A6, PDE4D, PLEC, ALPP, RP1-258N20.3, MSRB3, TMEM132A,
NKD2, CIZ1, NEU2, PAM, CACNB3, HECW1, PIAS3, KRT17P1, TNS4, IQSEC2, TENM3, CCNG2, SNAI2, CDR2L, TMOD3, PLIN3, SPECC1, EEF2, LPCAT1, SPINK5, GTF3C4, LIMA1, BBX, IQUB, FOXL2

Transcription factor: CUX1 (cut like homeobox 1)
